hsa-miR-3141
Homo sapiens, Harmonizome dataset TargetScan Predicted Nonconserved microRNA Targets

Link: http://www.targetscan.org/cgi-bin/targetscan/vert_70/targetscan.cgi?mirg=hsa-miR-3141
Set type: microRNA
Association: target gene-microRNA associations predicted using nonconserved miRNA seed sequences
Measurement: association by computational motif search

Genes (132):
TSC1 BHLHE22 MCM3 PGPEP1 CST9 DAZAP2 ATP1B2 ADM2 PRAF2 CCR7 GALNT17 ANPEP CORO2B ZC3H12A OPA3 NUDT8 SLC22A13 BCAM SEZ6L2 APLN MED12L CSNK1G2 NUCB1 NAAA FAM163A
PLAC4 LTO1 ITGB2 HOXD8 UBXN2B CASP2 CBLN2 ARF1 CLPTM1 ANKRD22 NXN PRR23C CLEC4E GPX1 ARRDC1 HPSE RUSC1-AS1 SETD3 CACNG7 SCN2B GRAPL TECPR2 CNP LINC02872 NRBP2
CALR CRABP1 NECTIN1 ATP8A2 OIT3 SPATA19 KRTAP17-1 SFTPB REXO1L1P LRRC4B WDR4 PSMB2 IFNLR1 LAGE3 RASL10A ROGDI TRAK1 CTXN1 ELMO1 PITX2 KRT77 ENOPH1 KLHDC7A SRPK1 MBD1
AKAP3 LEF1 MUM1 GDAP1L1 GNAQ H2AX SDC4 SBK1 TCF21 ZMIZ2 ARMC6 PCBP3 PLB1 EHD2 PLEKHG3 MEN1 DNAJB12 STAM2 TMEM214 SMC1A SPTBN2 XYLB SLC25A18 WFDC10A CRAT
MIS18A JDP2 ZNF282 ZNF792 MMP15 LRFN1 PTPRN2 SLC39A13 PDZK1IP1 KIAA2013 IGF2R KMT5A CCDC134 CDK5R1 SEPTIN2 ELP3 ARHGAP1 CCDC184 KLK10 TAFAZZIN FKBP5 VAMP2 PLXNA2 SMOX B3GNT6
ACVR1B TNNT3 DPH5 FAM81A TCF19 VMAC CRABP2
